Hereditary fibrosing poikiloderma-tendon contractures-myopathy-pulmonary fibrosis syndrome ORPHA:221043
Homo sapiens, Enrichr library Orphanet Augmented 2021

Set type: genes associated with a disease
Resource: http://www.orphadata.org/

Genes (101):
- KIF20B (kinesin family member 20B)
- DNA2 (DNA replication helicase/nuclease 2)
- DIAPH3 (diaphanous related formin 3)
- FIRRM (FIGNL1 interacting regulator of recombination and mitosis)
- CENPL (centromere protein L)
- MMS22L (MMS22 like, DNA repair protein)
- KIF18A (kinesin family member 18A)
- CEP128 (centrosomal protein 128)
- POLE2 (DNA polymerase epsilon 2, accessory subunit)
- KNTC1 (kinetochore associated 1)
- SHCBP1 (SHC binding and spindle associated 1)
- ASPM (assembly factor for spindle microtubules)
- KIF23 (kinesin family member 23)
- FANCI (FA complementation group I)
- ATAD5 (ATPase family AAA domain containing 5)
- CKAP2L (cytoskeleton associated protein 2L)
- PCLAF (PCNA clamp associated factor)
- ESCO2 (establishment of sister chromatid cohesion N-acetyltransferase 2)
- SUV39H2 (SUV39H2 histone lysine methyltransferase)
- MCM10 (minichromosome maintenance 10 replication initiation factor)
- PARPBP (PARP1 binding protein)
- NEIL3 (nei like DNA glycosylase 3)
- RRM2 (ribonucleotide reductase regulatory subunit M2)
- GINS4 (GINS complex subunit 4)
- GEN1 (GEN1 structure-specific endonuclease)
- BRCA1 (BRCA1 DNA repair associated)
- XRCC2 (X-ray repair cross complementing 2)
- MTBP (MDM2 binding protein)
- SPC24 (SPC24 component of NDC80 kinetochore complex)
- PRC1 (protein regulator of cytokinesis 1)
- SGO2 (shugoshin 2)
- MCM8 (minichromosome maintenance 8 homologous recombination repair factor)
- SMC2 (structural maintenance of chromosomes 2)
- SGO1 (shugoshin 1)
- HELLS (helicase, lymphoid specific)
- CENPE (centromere protein E)
- MIS18BP1 (MIS18 binding protein 1)
- CHEK1 (checkpoint kinase 1)
- CIP2A (cellular inhibitor of PP2A)
- NDC80 (NDC80 kinetochore complex component)
- GINS3 (GINS complex subunit 3)
- KNL1 (kinetochore scaffold 1)
- PRR11 (proline rich 11)
- CENPK (centromere protein K)
- CDC6 (cell division cycle 6)
- NCAPG (non-SMC condensin I complex subunit G)
- WDR76 (WD repeat domain 76)
- ZGRF1 (zinc finger GRF-type containing 1)
- FOXM1 (forkhead box M1)
- HJURP (Holliday junction recognition protein)
- BRCA2 (BRCA2 DNA repair associated)
- MKI67 (marker of proliferation Ki-67)
- CEP152 (centrosomal protein 152)
- PRIM2 (DNA primase subunit 2)
- DDIAS (DNA damage induced apoptosis suppressor)
- TTF2 (transcription termination factor 2)
- KIF18B (kinesin family member 18B)
- GTSE1 (G2 and S-phase expressed 1)
- POLQ (DNA polymerase theta)
- ARHGAP11B (Rho GTPase activating protein 11B)
- ARHGAP11A (Rho GTPase activating protein 11A)
- BUB1B (BUB1 mitotic checkpoint serine/threonine kinase B)
- DEPDC1B (DEP domain containing 1B)
- DLGAP5 (DLG associated protein 5)
- KIF14 (kinesin family member 14)
- GSTCD (glutathione S-transferase C-terminal domain containing)
- GINS1 (GINS complex subunit 1)
- FAM111B (FAM111 trypsin like peptidase B)
- CHAF1B (chromatin assembly factor 1 subunit B)
- SPC25 (SPC25 component of NDC80 kinetochore complex)
- KIF15 (kinesin family member 15)
- NAA15 (N-alpha-acetyltransferase 15, NatA auxiliary subunit)
- CENPF (centromere protein F)
- CEP78 (centrosomal protein 78)
- UHRF1 (ubiquitin like with PHD and ring finger domains 1)
- ZNF695 (zinc finger protein 695)
- SKA3 (spindle and kinetochore associated complex subunit 3)
- CCNE2 (cyclin E2)
- ERCC6L (ERCC excision repair 6 like DNA helicase)
- BRIP1 (BRCA1 interacting DNA helicase 1)
- NCAPG2 (non-SMC condensin II complex subunit G2)
- ATAD2 (ATPase family AAA domain containing 2)
- CLSPN (claspin)
- NUSAP1 (nucleolar and spindle associated protein 1)
- NUP155 (nucleoporin 155)
- DEPDC1 (DEP domain containing 1)
- WDHD1 (WD repeat and HMG-box DNA binding protein 1)
- RBL1 (RB transcriptional corepressor like 1)
- BARD1 (BRCA1 associated RING domain 1)
- SMC4 (structural maintenance of chromosomes 4)
- CENPM (centromere protein M)
- FANCB (FA complementation group B)
- FANCD2 (FA complementation group D2)
- CENPI (centromere protein I)
- TMPO (thymopoietin)
- STIL (STIL centriolar assembly protein)
- KIF11 (kinesin family member 11)
- ECT2 (epithelial cell transforming 2)
- FANCM (FA complementation group M)
- NEK2 (NIMA related kinase 2)
- SKA1 (spindle and kinetochore associated complex subunit 1)
